Term: cerebellum (part 2 of 3)
Species: Sus scrofa
Database: TISSUES (Jensen lab), experiments channel; confidence from 1 to 5
Description: A large dorsally projecting part of the brain concerned especially with the coordination of muscles and the maintenance of bodily equilibrium, situated between the brain stem and the back of the cerebrum , and formed in humans of two lateral lobes and a median lobe.
Identifier: BTO:0000232
Parent terms: part of metencephalon
Child terms with annotated genes: hypophysis (8661)
Aspect: BrendaTissueOBO
Further genes annotated only to more specific terms: 1114

Genes annotated directly: confidence 1, Aarhus, continued:
BLOC1S4, PBXIP1, HMGN4, RNFT1, ZFAND3, FGF2, PREX1, VTA1, C16orf87, PGAP3, CSRP2, LAP3, RNF167, PLXNA3, OSTF1, TLR5, FAM184A, CDKL5, MEX3D, ADGRF5, SERPINB1, XRCC6, LOC100627222, KMT5A, PLEKHA1,
LYST, ITGB2, SFRP5, CHD5, MRPL38, HOMER1, CHML, GEMIN8, RPS6KB2, F1RYH2_PIG, MRPS18A, TADA3, MTX2, SYNCRIP, LOC100627283, LOC100620992, YTHDF2, GRN, TSLIG3B, MRPL52, ZNF568, TM7SF3, DECR2, TNS3, ARNT,
SLC29A2, ZNF12, CCN2, TNS2, AP5B1, VPS9D1, NFAT5, PTRH2, STK16, DUSP15, KCNAB3, CD44, GBE1, CASQ1, CCDC6, PPM1J, PPIG, CLCC1, MRPL55, FDXR, AKIP1, COL1A1, RNF2, ERGIC2, RALB,
ZNF628, PAICS, SDCBP2, SCN4B, TARS1, CORO6, ATXN2L, SYTL2, MEF2C, NR3C1, PDE7A, CX3CR1, STEAP3, HNMT, NALCN, ARHGEF6, STRN, ZHX2, DECR1, ZNF692, PIR, NOS3, CHD1, AKR7A2, ENTPD1,
RYBP, TSEN34, POLR1C, GARNL3, CNPY3, MAML1, TAFA4, BET1, ZNF280D, PDGFRL, MAPKAP1, MTERF3, MED15, POFUT2, SULF2, DOCK1, MTMR10, MANBAL, NUDT4, SLC15A3, AMMECR1L, BANP, MON2, CCDC51, TERF1,
ZNF667, RUFY2, LAGE3, NOAZFP, TMEM254, LPAR1, MRPL42, SAC3D1, ARMC5, BDNF, TMEM128, PEDS1, ECSIT, FAM199X, OAF, ZFP30, SNX13, MACROD2, DNAJA3, TMEM8B, KDM3A, C4H8orf76, DNAJB11, CHMP2B, TMEM178B,
POFUT1, SLC25A33, CD34, ENPP6, CEBPZOS, FAF2, PARN, TPPP3, CEP19, USP6NL, RETSAT, APBB2, OGN, HSPBP1, F1RY71_PIG, PRDX4, RASSF2, DHX34, GABPA, PUS3, EHD2, CRTC2, ABCF1, INO80C, PPM1M,
POLR2K, FOLR2, FJX1, C6H1orf50, C5orf49, ANXA1, ZNRF3, SERPINI1, CSNK1G3, CFAP410, SLC25A26, MPND, LEF1, FUBP3, ACADL, RIN2, CACFD1, NFKBIA, BFAR, ASCC1, RPA1, RWDD3, IFT57, CPQ, CEP350,
POLR2I, FASTKD5, AKAP8, DDOST, GPC1, TBC1D20, CHDH, SLC35A4, INTS4, ALDH1B1, PXYLP1, PELI1, FARSA, PLGRKT, SEL1L, PDLIM3, ARL4D, DHRS4, SLC71A1, BAD, BIN2, CAB39L, SLC26A7, ITGA2B, SPG21,
CHD6, PARVB, TOPBP1, JADE3, RIT1, TFE3, INSIG1, HMGCL, PIK3C3, COX16, F1S983_PIG, P2RY12, INTS12, ZNF189, SUGCT, STAG2, STX10, CTNNA1, SRP54, LYRM7, ERAL1, SETD1A, MRPS28, TSLIG1, ESF1,
MC1R, ZNF606, GAS7, GMIP, C16orf58, RGS2, PMM1, ADO, BORCS6, SLC37A2, UBE2W, PCNA, GAS2L1, ACBD4, CPOX, GAS2, NCBP3, PHKA1, NFS1, LGALS9, FCHSD2, THOC3, MCOLN1, KLF3, RNMT,
PPP1R21, TMEM63A, BBS4, CWC27, FGA, UEVLD, UFL1, NAA50, NOLC1, SGPL1, ACTR10, ZBTB22, ATP6V0E1, SNAPC2, ALKBH6, PIGT, LARP4, SGCE, SCAF11, BAZ2B, AP1M1, KDELR1, AEBP1, LRRC75A, MAK16,
MTUS2, CPD, FASTK, YBX3, ALDH1L2, PDK1, ZFC3H1, CWF19L2, LOC100625207, COP1, ZNF205, VPS45, PPIE, LOC100621494, PINX1, MGAT4B, ACADM, PTRH1, SMIM26, ARAP1, SNX15, PFKL, C1orf74, KMT5B, R3HDM4,
ARID1A, USP16, SNAP47, MBD1, SMG8, MBD2, SMAD9, PRPSAP1, UBTD1, CHMP4A, PCYOX1, MFSD2A, KLHL9, CEMIP2, PLEKHA6, XPO5, CARS1, CTSC, RNF182, LEPROTL1, RASSF8, TMEM9, TNPO1, RAP1B, THRB,
DPP8, DYNLT1, MLH1, GJC2, SAMD8, DAXX, TNFAIP1, NUBP2, DNAJC3, STOML1, PRCC, PRPF4, ARID4B, LINS1, WDR5, FBRS, ZNF451, TMEM263, PEAK1, FAM222A, TMEM52, SMARCAL1, CDH11, PRR14L, SNUPN,
C15H2orf69, TRIM59, JPT2, APLF, MIER1, METTL22, WWOX, PELO, PPP1R9A, REXO4, PKD2, TENT4A, ADGRA3, ERMP1, RSBN1, TNNI3, STT3B, ACOT9, SORD, RRAGC, CUEDC1, HBEGF, VPS4B, COL1A2, RLBP1,
MTMR2, NXT2, SCARB1, COPB2, TRAF6, MEMO1, APBB3, SLC24A2, SLC25A14, PRKCD, UNC5B, PTPN18, LOC102162880, BLOC1S2, SH3GL3, OTUD6B, ACSL1, QSOX1, TAFA3, PDIA4, TPCN1, SORBS3, NCAM2, LYSMD2, ALDH2,
CRAT, ERBIN, ZNF786, TYK2, RNPEPL1, HLA-DRA, CDHR1, MRPL11, GAL, TOR3A, TMEM258, MASP1, RBSN, UBE4B, LSG1, SPAST, SMIM8, DNAJC21, PRKD3, PDLIM1, CFAP126, GADD45B, APIP, CHMP5, DUSP11,
SLF1, PSMA3, ADI1, WLS, SMUG1, PRSS12, PLEKHF1, EIF4EBP1, TPST2, DCBLD2, NVL, HSPB6, ST6GALNAC3, STARD3, PTPMT1, PRCP, LOC100524737, FAM171A2, TARS2, SMIM5, AMOTL2, CALCR, TMEM229A, RBM12B, CD9,
ITGA4, DCAF1, ZDHHC1, GUSB, DBT, ODR4, PLA2G6, TMEM186, CD68, FAM177A1, ASXL1, ZKSCAN5, STAMBP, SEC61A1, NAA16, PPT2, SCNM1, CLK4, HYAL2, HEMK2, RAB8B, JADE2, GCC2, LSM14B, LMF2,
PIP4P1, MYRF, NOL9, KLHL7, ZNF263, LGMN, JAK3, DCAF15, GALM, GARRE1, HSBP1L1, PRPF18, SDSL, DNPEP, FIG4, RFC1, GALE, RAPGEF5, VASN, GABARAPL1, NTSR2, SERINC4, CDC37L1, UBR2, ATP13A1,
SVIL, GAL3ST1, TSLIG3C, VAMP8, RBM3, VPS13B, NUDT15, EGR1, MON1A, TSPAN6, RUFY1, BMS1, C6orf89, CTRC, STK38L, NOL4L, A0A480K168_PIG, FPGT, TACC1, YTHDC2, BRD10, TGFBR1, HACL1, LMO3, ECPAS,
CDC42EP1, MRPS34, NQO2, ELAVL1, TMEM115, ZC3H8, CDK5RAP2, SLA-DQA, ANKRD27, EPS15L1, MRPL9, ZSWIM6, EVA1C, AK6, RAB2B, SMC6, PCP4L1, LIFR, CHCHD3, NRIP1, CAPZA2, IRS1, TXNRD3, SPOPL, APBB1IP,
CXorf38, PORCN, CAV2, NCBP2, FBXL17, CD302, ZDHHC7, BBS7, NFKBIB, GOSR1, TTC1, RRP12, SLC5A6, GZF1, NECAP2, CSE1L, DMD, MAPKAPK5, NAA15, TIMP1, SLC75A1, LOC100739719, TSLIG3A, MCMBP, LOC100624035,
CDC42EP2, CNPPD1, RPL15, POLR2A, RBCK1, RBM15B, EAPP, AMIGO2, SF3A3, GNPTAB, PCOLCE, NTHL1, TLX3, FYTTD1, KLC4, SH2B2, IFNGR1, ADIPOR2, FBXW4, OXSR1, TAF10, SPPL2A, NKX2-2, TSPAN4, SNRPD1,
SAT2, FBXO10, CLIP2, UGDH, RNF227, PIN4, MKNK2, OSTM1, BUD23, CXCL12, HMGXB3, GTF2F1, I3L9K8_PIG, PPP1R36, HAUS1, DEGS2, C7orf50, RHBDF1, HOMEZ, PAQR3, CYB5R1, SEPTIN10, IL17RC, HEBP1, LZTFL1,
VIPAS39, MFSD12, PLPPR2, FRS2, ARFIP1, H1-0, ABHD17B, LAPTM5, NIT2, CTTNBP2NL, SNX11, ELP2, PRPF40A, CSNK2A2, PODXL, PTPRB, TECTA, VHL, C14orf119, SLC12A2, FCHSD1, SCRN2, HSD17B11, TAF12, FCER1G,
VCPIP1, WAPL, SNRPF, USF1, PHF2, VPS8, ANKRD11, PTPN1, ELAC2, OAZ3, DNAL4, SIRT3, TM2D3, EXOC4, TPRKB, NRF1, UTP3, STOML2, ATG4D, DNMT1, GATAD2A, PTPRD, NCAPH2, SEMA6A, LRP4,
PPP2R3A, SLC14A1, AP3S2, NT5C3A, TUT1, TTC8, ARHGAP12, GAB1, SEC63, SESTD1, RCBTB2, KCTD6, GRPEL1, MPDZ, GPR75, CEBPA, DNAJC15, API5, SEMA6D, DPY19L3, WIPF1, JCAD, SLC16A4, ZNF770, HIPK3,
SMU1, ITGB1BP1, TASOR, NOTCH3, UBA5, MYL1, MORC3, TNR, ARHGAP23, IZUMO4, NAV2, VGLL4, CCS, SNX5, NUDT13, TXNDC12, CHUK, CEBPD, TIMM17B, PSMA5, BHLHE40, LIPA, TCTN1, CTNNA3, RNF13,
IFT80, DIAPH1, DCPH1, ATG4C, CSK, ASCC3, GABRG1, NFASC, NFE2L2, RMND1, TMX1, PLA2R1, ARRDC2, LMO4-2, OTUD4, SKAP2, TMEM33, S100A8, RWDD4, AHSA2, BCAS3, DNAJC2, GIMAP4, NIPSNAP3A, RENBP,
SUN2, AK8, TOR1AIP1, SPTY2D1, ADRA2C, ENG, ARSK, XAB2, MIB1, GBP2, LRTM2, SENP7, LAMC1, ZNF653, DOT1L, CIAO3, PEX2, CC2D1B, P4HA1, SCYL1, ZHX1, TMED3, A0A287A4T4_PIG, NAA20, DNTTIP2,
SLC35A5, ERBB2, CXCL16, MRPS27, TESC, OSGIN2, MPHOSPH10, CYP27A1, BROX, ACP6, ASPDH, ARSB, ABRAXAS1, STAM2, ITGB1, KCTD20, LOC100523624, ASF1A, RGS12, F1SL35_PIG, ATF6, PLEKHH3, LIMK2, HP, TBL1XR1,
SCYL3, A0A5G2QNQ5_PIG, INTS6L, PRRG1, VPS13C, SLC17A5, HM13, UNG, TM6SF1, SPART, ZNF133, MYH11, HIP1, FHOD1, SCFD1, RAPGEF6, MTREX, FOSL2, BCL9L, SNX24, PANK3, FAM13B, DHRS1, ARFGAP2, KATNA1,
RASAL1, IFRD1, BRD8, NIBAN1, EAF1, SALL1, LARP4B, STAM, CRYZ, SKIC3, ARHGEF12, TAB2, SIDT2, NIFK, TNIP2, ANKRD13D, H2BC5, DNAJC13, GORAB, TIGD7, DOCK7, DCAF13, PPAN, AGL, CNOT9,
XTBD1, ZFYVE21, SOS2, SMYD3, GNA13, BLVRB, ALDH4A1, PRKCQ, TLK1, SH3D19, LRRN1, WNT9A, AKT1S1, CCDC90B, GAPDHS, KIF13A, VCL, SSBP2, ACAT1, SPTSSB, DKC1, NAF1, LRP5, CENATAC, UBE2F,
SSH3, COX6A2, LIG4, RXRG, FBXL4, TTC19, ALOX5AP, RNASEH2A, PEX3, TELO2, GET3, PRPF31, NUDT6, CSTF2, HMGCR, LOC100621521, DNM2, VKORC1, ESS2, LOC100624559, APC2, RBM26, MRPS10, ATF3, ZNF613,
PXDC1, C6H1orf174, DNAJC11, EML4, TXNIP, CERT1, GAL3ST3, ELOC, CDADC1, ZMYM5, ORMDL1, SPAG9, YIF1B, EHD4, KDM6A, MEGF10, ALDH1A1, ARL6, BRWD1, ACBD5, ACSF3, FAM234A, MKNK1, ZNF316, LOC100739561,
TMEM129, EHBP1L1, GSKIP, MED26, ZFP28, ENAH, TCEAL3, I3LEF0_PIG, PPP6C, KHDRBS3, FAR1, RDH14, LOC100524609, IL13RA1, PCID2, DNAJC1, ASS1, PMVK, DCP2, FLT1, ZZZ3, PLEKHO2, SUPT6H, HDAC9, GLT8D1,
NTMT1, KHDRBS1, WASHC4, USP15, SELENOI, PRKCA, DCTD, ZNRD2, MED18, EIF4E3, ARAP2, KDR, TAS1R3, CATSPERG, STOM, CALD1, ACTC1, NSMCE4A, ANKRD13A, LOC100737113, LRATD1, SETX, PIK3C2B, RSPRY1, LDLRAD3,
ZCCHC9, CNTN4, ST6GALNAC4, I3LDA9_PIG, CAP1, WDR24, WBP11, VPS37C, LHPP, CPT1C, KLF6, ATP13A3, TESK1, FMO1, HADHB, RBM11, PDZD8, KIAA0930, DCUN1D4, MEX3C, GPS2, SCARA3, RPS6KC1, F5, KIAA1671,
SUDS3, DHRS13, PRKRIP1, PAXBP1, NOSIP, PPP2R5A, STXBP6, AK3, ARL6IP6, MMUT, PHACTR1, ZNF197, PLOD2, HMBOX1, ATP8A1, LOC100517502, CRABP2, TRMT10A, PPIF, GEMIN2, SERGEF, WDR46, ASH2L, CDC73, PLCB3,
PLSCR3, XPO4, APOC3, CREBRF, KCTD1, BET1L, SIN3B, AAGAB, PDLIM5, DUSP28, AIDA, FKBP15, WSCD1, OTUD7B, ZNF25, MRPL2, NUP43, EPHX4, PRADC1, ATG7, LARS1, MRPS14, A0A286ZLJ2_PIG, RMDN1, TTR,
COLGALT1, MED21, LSS, FAM13C, MGMT, LENG1, HIGD1B, RAB39A, MRPL48, CYP7B1, SUCLG2, SYNM, MAP4K2, MED6, CTR9, CCDC107, PDPN, FIBCD1, IST1, OSBPL9, DIXDC1, SLC35F1, ZPR1, LIX1L, MYO6,
SOD3, MIGA1, ATRAID, RGMB, RPS27L, LYRM1, CTNND1, SKOR1, SCAMP2, HDGFL2, VLDLR, FAABTP, ABHD3, EMILIN2, EXOC5, RAB4A, F1RQ46_PIG, FNIP1, LTAP1, VASH1, ANO5, SRP19, GIGYF2, TNKS2, UBE2J2,
G3BP1, STT3A, PPFIA1, ANO10, C5AR1, HIP1R, ISOC1, KIFC3, GAPVD1, TNFRSF1A, TYROBP, ERLEC1, TMEM106C, CEP120, GRWD1, CLINT1, ATG12, PUM3, NENF, TWF1, RUNDC1, WHAMM, SOX21, GFPT1, YAE1,
LIG3, SLC39A13, CYB561D2, LDHD, OAS2, SDC4, LPGAT1, DIS3L2, DVL3, ANKRD29, SCN1A, SOWAHA, SOS1, GDF9, CCSER2, TMBIM4, USP24, SKIL, RASGEF1C, ANGPT1, HECA, ANLN, VPS41, SENP2, GPR155,
SP3, ABTB2, CABP7, QPCT, ESRRA, DCAF11, ARHGEF3, RCE1, IBTK, UTP14A, RXYLT1, SHANK2, ANKMY2, MLLT1, DHX29, YJU2B, CYBC1, GSPT2, PROSER2, PMEPA1, TMEM144, XRCC5, METAP2, KLF13, IKBKB,
PHKG2, UTP4, SDC2, TRMT1L, CAPRIN2, SMAP1, C4A, VPS18, ERO1A, UMPS, ACTA2, ZBTB47, FRG1, C11orf1, SLC10A3, C1orf198, TBCCD1, MRPL15, FOXO4, IRAK1, FAM174A, KLHL24, EZH1, DONSON, GOLGB1,
TRAM1, ADGRG1, MTIF2, CLEC18, EXD2, PIAS3, ACADVL, TMF1, MTFR1L, P2RX4, LYSMD4, LLPH, AP5M1, TBC1D25, MED19, EXT2, DNAJC8, CPNE3, TRIM22, USO1, HSF2BP, THAP1, PDK4, LOC100523747, HVCN1,
SS18, CSPG5, DDX42, RRM2B, FBXO8, CEP70, DRC10, ZFP36L2, ZNF341, FRYL, ABCB1, SHROOM3, FADS3, LMF1, SNX27, ZNF768, PMPCB, MOSPD3, RBM45, LOC100157017, PFDN4, SERINC5, DNAJB12, SPRED1, JMJD8,
GPANK1, PCNX3, LUZP2, LACTB2, USP25, MKLN1, PARP2, RRM1, IPO11, MESD, ADPGK, SLC25A28, MGME1, NPEPL1, INTS6, CCDC12, PEX5L, PACSIN3, GINM1, ZNF470, C1QC, EMC10, LOC110255209, SMARCD1, CCNJ,
GCHFR, MYADM, ZNF575, SDHAF2, CHERP, LTO1, S100A12, MTARC2, ISG12(A), PTDSS1, EDIL3, BLTP1, TMEM101, CD93, FAM149B1, LOC100621701, AEN, VIRMA, ZFX, CXCR4, GAB2, SYS1, MMADHC, LOC100520903, BTBD10,
NUDT22, LOC100521688, LGALS8, PCDH7, GTF2E2, NOP2, A0A287BDP1_PIG, ATAT1, BAHD1, MIPEP, PM20D2, ICAM3, NEO1, DICER1, CHORDC1, ORC3, PSME4, CCDC80, ACAA2, CBARP, RAB39B, PHB1, MIDEAS, CPSF3, KLHL26,
MED8, PDGFRA, INPPL1, AIMP2, RIOK1, PANK2, RMND5B, UTP15, WASF2, NSDHL, MDP1, ZNF783, CLEC3B, PLD4, ARHGAP4, UBR3, GAREM2, SPRY4, RYK, TMEM150C, ACE, MICOS13, KIF13B, DYNC2I2, POGLUT1,
COL3A1, SEC13, SPEF1, PPP4R3B, ARHGAP10, WWP1, DNAJC16, C19orf53, RGS10, GOLGA4, TLE1, FAIM, GTF3C5, GRPEL2, FNBP1L, SLC38A3, APBA3, G0S2, ZACN, DDX55, CFAP298, TMEM117, LAMC2, SAMD4A, MMP15,
KGD4, KCTD4, CCL4, PLEKHH1, FEN1, PNPLA6, CCDC30, TLE4, ZBED3, PIGF, HCFC2, TSPO, LZTS2, ECM2, FGL2, C1GALT1C1, OPA1, GLRX, ZFYVE1, SLC24A5, GNB2, OSTC, SLC7A1, CCN1, TEN1,
LOC102159861, CRYZL1, BORCS7, ARHGAP32, FAM133A, ACTR8, HERPUD2, CCDC28A, EBI3, KCNK2, RNASET2, C6H19orf33, SLA-DMB, SCFD2, AFF1, KIAA2013, EXOSC5, MYSM1, METAP1D, CAPG, ARHGDIB, RPS6KA2, TPMT, RGS5, RCBTB1,
TSG101, DPYSL5, TMEFF2, GNPAT, A0A286ZHX0_PIG, SIK2, TRAPPC13, SCAP, NIM1K, KLHL2, MESP1, ACADS, ANKFY1, SELENOS, ENTPD3, POLD4, A0A287B522_PIG, B3GNT2, EGFL8, MGAT5, G6PC3, SLA-6, INSYN1, AVPR2, RCN3,
SOCS4, SMPD5, ULK3, GPN3, C3orf14, RBPJ, IGSF1, LOC100521069, GSTZ1, SLC35E1, KLHL13, TENT2, NACC1, CORO1B, ATXN3, HACL2, ERO1B, PCM1, FOCAD, NUDCD2, TMEM223, CTPS1, PRELP, MAGOH, CELSR1,
AMZ2, ASB1, GABRA3, IRF9, FRMD5, WDR91, ABHD4, SLC39A9, LMO2, FRA10AC1, METTL9, PLP2, ZNF608, COMMD10, LOC100514912, CHCHD4, NBN, ELOVL2, KLHL28, TATDN2, NRBF2, PPT1, CLPP, BMI1, B3GALT4,
MFAP3, IFIT5, LIN54, TBC1D12, SLC25A23, C2H11orf24, CRLF3, CRACD, ABCB10, RALGPS1, DNASE2, PDGFD, PLCD3, TFAP2B, DFFA, ARL6IP4, MAD2L1, TRIM63, UNC13A, RHOQ, TMBIM1, CERS4, SV2C, SLC16A1, GGNBP2,
MED30, SRSF7, MAPKAPK3, RHOC, RTCB, AKAP8L, FIBP, FUCA2, SLC20A2, ASAP1, RIPK1, RAB11A, FOSL1, BRIX1, PPP1R8, LMO1, DHRS3, WWTR1, INCENP, MAGI2, POU3F3, ALS2CL, ARHGAP1, F11R, TONSL,
MPZL1, ARHGEF18, MVB12B, CEP104, MIER3, POLR3C, SLX9, NOPCHAP1, NRG2, FKBP14, PLPP1, RGPD4, ING4, STRN4, RXRB, MAPKAPK2, DHX40, ACKR1, PPHLN1, PHF13, CHST1, ZNF148, FKBP10, CCDC59, RAB9B,
SLC39A12, POLR3H, EVC, CLGN, TTC4, ALG1, LGR4, ZNF112, BMP6, VPS53, SGK1, ETAA1, FAM219B, TOGARAM1, MYO1E, ID4, LINGO3, TRIM46, ZCCHC18, CDV3, PDIK1L, SNRNP35, PDHX, TMEM98, NADK2,
FOXN2, PTK7, NIN, PDCL3, SNRNP27, CDK18, RAB35, LMTK3, SLC61A1, MTCH2, NKAIN2, LOC100738508, DUS4L, COIL, RRS1, IFT27, AVL9, MFSD1, BAG1, MOSPD1, C1QA, KCNJ14, FCHO1, AFF4, MRPL16,
ZNF84, C20orf194, SPRYD7, MOCS2, ACY1, KCNJ5, PDGFA, FLAD1, EED, MAPRE1, ZNF143, CYBRD1, NGDN, AK5, BOD1, HPX, WDR17, HARS2, FN1, SPATS2L, CPEB2, ADAMTS4, SLCO1A2, ZMAT5, PLXNA2,
GNG10, PLEKHG3, C11orf54, RBIS, RCC2, PSMD5, CKAP4, ANTXR1, SLC41A1, ID1, ARHGAP29, MAFK, ZEB1, MTRF1, TRABD, SF3B6, ORC4, PSMG2, TRIM45, ZNHIT3, NOL8, NDUFAF1, EGR4, SLC4A1AP, ZNF354B,
DDX10, MED11, PBLD, RPP25L, NAMPT, FBLN5, MARS1, B4GALT2, PKIG, F3, SMOC1, RAB13, SORBS1, SLC15A4, TRMT10C, MDM2, CBR1, ADCY5, CCDC66, RFFL, IARS1, CD53, TMEM220, ZFYVE16, TEX30,
SPATA13, KLHL5, XYLT2, CMTR1, TRAF2, MAN2B1, FZR1, RERG, C1orf115, SEC23B, ATG2B, CPSF7, GAREM1, EFCAB14, CLDN10, TADA2A, TSPAN12, AP3M1, DCPS, IPO13, CHURC1, PTPN2, COL9A2, CFI, PLCL1,
I3LCL5_PIG, KCNE5, CUL2, HPS4, NIP7, RFTN2, INPP5K, FBXL6, TECPR2, APOO, GPER1, CDKN2AIP, RNASEH1, MTRF1L, NEK9, DVL2, ELMOD3, ZNF260, PPID, RIPOR2, ZKSCAN8, KCNAB1, PPP2R2B, TBC1D17, NPAS3,
TMEM198, MBOAT7, RAB33B, SP2, LOC100513741, CEP170, PARG, ARHGAP18, LRRC28, CCZ1, NF2, NDUFAF2, SQOR, SLC6A11, SLC44A1, BMP7, WDR75, UBE3B, ASIC1, CFH, CTCF, RAP2C, PLAT, ITM2A, RIC8B,
RPL7L1, DAB2, TRAPPC12, GSTK1, SPPL2B, CARHSP1, MAVS, ANAPC15, SUPT3H, NAA40, PPP1R3C, FYRD1, WDR36, WDR35, HTATIP2, GPR34, MYL2, PSME2, RAMAC, TJP1, JADE1, GOLIM4, SLC35A1, DND1, CATSPERZ,
FBXW10B, SLC1A4, FLYWCH2, MRPL44, YIF1A, C5orf30, ALCAM, TMED1, ZDHHC20, ELF2, ANAPC7, COMMD1, LOC100624149, MCTP1, QDPR, PGM3, MED16, SLC25A17, MTF1, AMBRA1, MTCP1, PIGX, SCPEP1, NCMAP, MRPL10,
DRC4, AMOT, ZFP1, HEXB, LONP1, PALLD, GPR17, KLHL3, I3LKY7_PIG, MEN1, WASHC1, ZMAT3, DDX27, OTULIN, TMEM106A, CUEDC2, EBPL, MRPL4, C15orf40, MDC1, SLMAP, USP35, SWSAP1, RAB22A, CCNQ,
PTGR2, LAMB2, PCCB, PPP1R18, RCN1, LOC110259265, URM1, TRPV2, MAP2K5, UXS1, MRPS7, SLC33A1, ZNF146, COASY, TOMM40L, TUSC1, ELOVL6, CTTNBP2, LSM3, WDR20, SEMA5B, MSRB3, FSTL4, TOPORS, DMAC2L,
TPGS2, POLR3D, SNRPG, FARS2, MIGA2, TMEM184B, HSD17B6, PPFIBP2, TYW1, EIF1AY, ACER3, KRIT1, SLC22A23, SFXN4, ACAP2, HPCAL4, SIK3, GCLC, RICTOR, UNC5C, ERLIN2, ARL4A, TIMM44, FMOD, RTKN,
PIK3CB, MED13, STXBP3, PRSS35, GFER, CCDC50, GTF3C6, MOB3A, KCTD10, FBXW5, NCK2, CAPN15, PODN, THUMPD3, SBF2, NAB1, CCDC88A, TP53BP2, LOC100525027, LCP1, CPSF2, MMGT1, TCP11L2, ZFAT, ANKHD1,
RANBP10, ACAA1, UACA, TLCD3A, XPC, SSPN, FBXW8, DDX25, CFD, SFT2D1, PNP, PROSER1, TAPT1, ALDH9A1, IFT43, ZFP92, RETREG3, PIK3R2, DERA, VXN, PRMT3, TXNRD1, NELFB, CCDC91, NIPAL3,
LDB1, TMEM184C, COX19, DNAAF10, PIP5K1A, MITD1, KLHL25, ACOX1, TTI2, ICOSLG, JCHAIN, NBAS, PECAM1, MED10, MAST3, NAT9, CMTM5, FGD2, SMO, SMARCE1, PROX1, SNRNP48, TTC14, AGGF1, MLX,
RHBDL2, WIZ, USP30, PDCD10, BRCC3, BCL7B, TMEM109, TMED5, ETFRF1, CETN3, GATAD1, USP53, FZD6, LGI4, DNAJC10, ARMC1, FIZ1, LEPROT, TCP11L1, COPS2, DES, WIPI1, ARFGAP3, A4GALT, KLHL15,
MPG, LRCH4, GFPT2, PRDX6, DNPH1, TUT7, MARK2, GAMT, DENND4B, DERL1, CLEC2D, IDE, FLT3, FAM76A, ALG10, CPVL, EIF4A3, CLN5, CNIH4, ACOT6, SLA-DMA, GNPDA2, RNF20, SIPA1L1, FKBP5,
PMM2, PIH1D1, LIMS1, GGT5, CCDC126, SERTAD2, AKAP6, SLC25A29, WIPF2, PPIP5K2, UTRN, H3C4, CPT1A, SERPINB6, CDC20, RIC8A, CFLAR, TMEM86A, RBP1, MTX3, I3L7W9_PIG, BRMS1L, RABGEF1, DPY19L4, BACC1,
MBNL1, TRIP6, CDH10, ATP9B, GART, CDYL2, BIRC6, EFCAB7, ZXDC, SNX21, RBM25, CREM, CDC42SE1, PPP1CA, EPB41L4B, TMEM242, NEK6, I3LQC1_PIG, JAKMIP1, FSD1, HAT1, ZBTB41, ADAM15, GUCD1, FAM131A,
PIP5K1B, CCP110, THAP12, SHTN1, TKFC, KLF10, PRR16, TIMM21, LMBRD1, GKAP1, PKN2, NOC2L, NLGN3, ERP44, FBXO38, PPP1R3F, ST6GALNAC2, TRAPPC11, RAB3IL1, MGARP, HAUS2, COMP, SFT2D3, ESYT2, MTARC1,
INIP, COG2, LOC100517161, TIPARP, LOC100519177, ORMDL2, PXK, CLCN2, FAM13A, MXRA8, ZNF32, DHFR, TRAK2, WDR77, STX2, IFT20, FOLR1, TNIP1, IBA57, SHD, CFAP74, PPM1G, KCNN2, VPS26B, CELF5,
VPS37A, MORN2, TMEM41B, TOE1, RAB33A, ITGA1, ZNF672, INPP5B, STK39, CSTF3, NUP98, DCN, VAV3, AIF1, RHPN2, TMEM100, CYP4V2, RHOF, OFD1, ATP6V1C2, PDP1, SLC27A4, PRKAR2A, SIAE, BCAM,
LAMTOR2, SNX32, PAK6, TMEM165, CCDC9, KBTBD4, QSER1, SLC23A2, CLEC14A, DNAL1, SH3GL1, POMGNT1, VPS26A, OSBPL8, NRAS, SLC30A1, RNF141, LRRC8B, AGRN, A0A287BKE9_PIG, ZFP36L1, C18orf21, DNAJB9, RNF216, HTD2,
LMAN1, LYPLAL1, ZNF326, MLH3, GPALPP1, SCO2, TIA1, NAT10, DOCK4, GABRB3, MAST2, FUT8, COQ5, GPC4, ACAT2, THNSL2, SNX29, ZBTB33, TP53I11, I3LH22_PIG, ZNF830, RPA2, GLMP, ZNF181, CACHD1,
TMEM245, ABRAXAS2, SLC49A4, ARVCF, NAAA, LTN1, RBFA, ASPH, USP54, ZNF527, MAGEH1, IQGAP1, NUP188, IFT22, MYC, PAAF1, FAN1, ANKRD24, ICE1-2, THAP11, NKTR, EXOSC4, RNF19B, LPCAT1, EXOSC8,
FBXO17, EIF2S1, TVP23A, TAOK3, ZNF567, EPB41L2, MT1A, TMEM192, ZBTB12, WBP1, GEMIN6, SMN1, MRPL1, PHLPP1, LOC100520992, URI1, LOC100522887, ROCK1, PPP1R13B, ZNF691, TGFBR3, FUZ, ECH1, FAM43B, CTPS2,
TSPAN14, IL17RA, CHID1, CYTH2, SEC14L1, BMP5, CHFR, SNAP29, TMEM214, OXSM, ETNPPL, PRTFDC1, RPGR, TMEM126A, MGAT2, NUP133, TOMM70, PDGFC, CAVIN3, PRKAA1, RNF26, RRP9, BBX, FBL, CACUL1,
SLC25A38, CHMP6, UROD, MYBBP1A, GCA, IRF2, FBXO30, PPIL4, HPS3, BID, ZNF408, FRMD4A, ZW10, IPO8, TMEM222, LITAF, FAM216A, DNAJC14, MRPL32, MAP3K4, RASA1, MFSD11, SCAPER, CDH20, F1SHL4_PIG,
GRHPR, MIDN, STAT2, TBL2, RAD50, SEMA3F, F1SBB9_PIG, TTC9C, SDAD1, PUM2, FAM193B, CDKN2D, RCL1, OSBP, PDE4B, NQO1, ETF1, PUS7, PCYT1A, TMEM51, C19orf25, PRR36, COL4A2, LOC100513346, SPNS1,
PHF11, LRRC14, KPNA1, CTSS, SYNJ2BP, UBE4A, EIF2AK4, RAB28, AGPS, NUMB, TMEM138, TTLL7, STX4, KLHL8, MGST2, RIC3, PDGFRB, PMP2, DLG1, MST1, ISLR, HSD17B4, MCC, PDPR, CHRDL1,
ZNF668, LAT2, COG7, KIF16B, PNPT1, ACOX3, PSME1, AMOTL1, COG3, MED12, PPP2R5E, ZNRF2, METTL14, NEIL2, SAP30BP, TYW3, PIK3C2A, USP31, ATAD3A, MTR, A0A5G2RNA6_PIG, TBC1D15, SWAP70, NRDC, TECPR1,
HADH, NAXD, PCBP3, NFKBIE, UXT, CRBN, UBE2Z, TBC1D22A, NSRP1, DGKG, PYGL, CD14, SH3BP5L, LOC100624329, SLC25A20, TSEN15, YJU2, PTH1R, ARFGEF1, MON1B, ATP2A3, DGUOK, VSIR, SESN3, SEPTIN11,
EMP2, TRIP11, MSANTD4, I3LAX9_PIG, SOX9, DCP1A, NET1, GBA1, TIMM8A, IGSF11, C16orf72, ABL1, CDC26, NUDT14, TNFRSF19, EIF2S3, CDK17, LOC100621480, PPRC1, DPH1, YME1L1, LOC641352, SAP30L, TTC17, JUP,
KLHL32, RLF, COMMD2, ZNFX1, KIAA1143, PSMA4, GIPC1, LRRC4C, FAAH, HECW1, CEPT1, FTSJ3, PRR14, FYCO1, NUMBL, TNKS, GM2A, RUVBL2, SLC35A3, GALNT2, JPH1, RPIA, OLFML3, LSM5, AHSG,
PKN1, TANC1, PIGA, CIAO1, GOLPH3L, JAK2, USE1, LOC106504195, RIPK2, LYSET, ARAF, TFDP1, RALBP1, DPH5, FNTB, COPZ2, UBE2L6, MINDY1, BAG3, IDH1, FANCE, MFSD6, CBLL1, ETFDH, FAM114A2,
GALT, POGK, MANEA, METTL4, CLASP1, CYB5B, GIT2, MACROD1, AP3B1, MARCHF7, PIGU, FN3K, CDK2AP2, RIDA, EIF5B, CDK5RAP3, SRGAP1, ZFYVE19, RND3, HDDC2, IL11RA, CRYL1, KBTBD2, ELP4, TDRD3,
RELA, C2orf88, PDE3B, CUL5, MOCS1, ZNF18, PTGFRN, DNAJC19, RASSF1, TAF9B, PLEKHM1, TMEM243, IGDCC4, ABI3BP, LEMD2, CEMIP, HSD17B7, CAV1, CCNE1, INSR, TAMM41, PAK1IP1, SLC43A2, CD82, POLR3GL,
KATNAL1, MRRF, CAMSAP3

Genes annotated directly: confidence 1, Array (309):
A0A287AG00_PIG A0A287B6P1_PIG A0A5G2QED1_PIG A0A5G2QK97_PIG A0A5G2RBJ3_PIG ABCC10 ACBD3 ACVR2B ADAM12 ADAMTS13 ADGB AHCYL1 AHNAK2 AKAP10 ALKBH5 AMT ANAPC2 ANKLE2 ANKRD50 ANPEP APCDD1L APOA4 ARHGAP36 ARHGEF17 ATP5MF
ATP8B1 ATPAF2 B3GALNT2 BABAM1 BAG5 BCL2L11 BTBD8 C1QL4 C2CD5 CAND1 CCDC127 CCDC71L CCDC88C CCDC97 CCNT1 CD276 CD4 CD79A CDC42EP3 CDKN1A CENPM CHI3L1 CIC CLC CLDN1
CLDN3 COL11A2 COL22A1 COL2A1 COX10 CPT1B CRYBB3 CSRNP3 CSTB CSTF2T CYP2D6 DGKQ DHTKD1 DISP1 DNAJB3 DPEP1 DPP9 DSPP DUSP16 EBF3 EEFSEC ENTPD6 EOMES ERFE ERI2
ERMAP F8A1 FAM120C FANK1 FAT3 FCN2 FMN2 FOXN4 FOXP2 FOXP3 FOXQ1 GALR3 GATA3 GHRHR GID8 GIGYF1 GOLGA7B GP1BB GPR107 GPR19 GPR52 GPRC5C GREB1L GTPBP2 HAMP
HAND2 HENMT1 HES7 HHAT HNRNPLL HS6ST2 IGF1 IKZF4 IL17F ILDR1 IMPA1 INHA IREB2 KANK4 KANSL3 KCNJ16 KDM4A KIF3B KLHL22 LGALS7 LHB-2 LOC100154128 LOC100156664 LOC100514909 LOC100515534
LOC100519473 LOC100522569 LOC100524431 LOC100524855 LOC100625134 LOC102158693 LOC102165849 LOC106504189 LOC110255326 LOC110257159 LPIN3 LPP LRR1 LRRC3C LRRC45 LRRC47 LRRN4 LRWD1 LSM1 LSMEM2 LYZL6 LZTS1 MACROH2A2 MAD2L1BP MADCAM1
MAU2 MCM2 MCOLN2 MED24 MEX3A MFNG MIR105-1 MIR1224 MIR124A-2 MIR133B MIR1343 MIR149 MIR181A-1 MIR182 MIR185 MIR187 MIR195 MIR210 MIR212 MIR23A MIR320 MIR326 MIR342 MIR370 MIR874
MIR935 MREG MST1R MTMR9 NAB2 NAPG NASP NCAPG2 NDEL1 NDFIP1 NDRG2 NEXMIF NLRP12 NR1I2 NR4A1 NTN5 NUDT21 NUP42 OGFOD1 ONECUT2 ORAI2 P4HA3 PABPC1L PABPN1L PAEP
PAK3 PAPPA PCGF2 PCSK5 PDCD11 PDSS2 PDXK PFAS PGS1 PHLPP2 PIP4K2B PIP5KL1 PLA2G2C PLEKHG2 PLXNA4 PNOC POLD3 POLH POPDC2 PPP3R1 PRPF6 PRR30 PTPN14 PYGB QPRT
QRICH2 RAB26 RACK1 RAD18 RAP1GAP RBL1 RBM14 RBM22 RBM4B REPIN1 REV3L RMI2 RNF224 RTL1 SACK1A SACS SCG2 SCN3A SDK1 SGIP1 SGSH SH3TC2 SH3YL1 SIGIRR SLC26A5
SLC2A10 SLC35G1 SLC45A1 SLC4A3 SLC5A9 SLC66A2 SLC7A9 SLIRP SOX11 SPATS2 SPRY1 SRXN1 ssc-miR-139-5p ssc-miR-199b-5p ssc-miR-296-5p ssc-miR-30a-5p ssc-miR-455-3p ssc-miR-769-3p SSTR5 ST3GAL2 ST8SIA1 STIL SUSD4 SYNE4 TAF4B
TAOK2 TCFL5 TG TMEM175 TMEM191C TMEM229B TNFSF12 TNRC6C TRAM2 TRARG1 TRDMT1 TSFM TTC33 TTLL10 TUBB1 TYMS UGGT1 UHRF2 USP40 UTS2 VDAC2 VTI1A WNK3 WT1 WWC1
WWP2 XKR4 ZBTB43 ZC3H7A ZGPAT ZMYM2 ZNF436 ZNF792 ZNF862

Genes annotated directly: confidence 2, Aarhus (1149):
TXNDC17, AAMDC, LOC110255204, TRIR, PDE6D, CREG1, MRC2, DCTN2, CCDC124, SEM1, C16orf91, B2M, FAM120A, SMPD1, SAFB, NICOL1, GPR37, RAB18, RAP1A, PINK1, PYGM, SFXN1, BZW1, ZYX, ACTA1,
LRPAP1, AIP, COPS9, DUSP3, EIF3E, KLC2, NR1H2, ABHD17A, CCNG1, PAQR6, EIF4G1, NDUFV1, TGFB2, S100A16, ERH, CHST10, CXCL14, PTPN11, ASRGL1, CDR2L, PPP1R14A, MATR3, DCAF7, CISD2, NDUFS5,
SERINC1, RPL21, ACTR2, CAPZA1, NAP1L4, NUDT3, CD63, SERPINH1, DGCR2, PLPPR3, LOC102161654, BCAR1, KIF5B, HAPLN2, PC, GATD1, MIF4GD, COX8A, LMTK1, MGP, ILK, RPL18, RSRC1, SEC62, EIF2A,
CAB39, LOC100518170, PKP4, MSMO1, ARPC2, C3, C2H1orf35, LOC100519675, RNF10, CSDE1, PTGES3, LOC100512195, LGALS1, GABARAPL2, SLC1A6, MARCHF2, TFAM, SERPINE2, F1RTU6_PIG, SNAPIN, MAP4K4, ADAP1, NDUFA8, NME3, CDH8,
SYT7, PAPOLA, RAB14, ATF4, SORT1, CRY2, BCAN, ELL, HNRNPA2B1, TRPC4AP, CCT6A, HNRNPDL, RPS23, UQCC3, HPCA, GOLM1, PSMB6, TTYH2, USP46, LOC100520401, ATP5MG, DSTN, SDC3, FOS, CNOT7,
MRPS25, SLAIN1, COX7C, MID1IP1, CLCN3, MRPS6, LAMTOR4, CANX, ATP2C1, PPIB, OLIG1, HEXIM1, PFN1, WSB1, RPL3, CLDN5, RNF7, GSTM3, TPT1, PPP2R2A, SSR3, PCMT1, CAPZB, MRPS33, FMNL2,
MRPL30, TMED10, PDIA6, M6PR, ATXN10, HSP90B1, SCAMP3, CERS2, PTBP1, SCCPDH, UBC, HBB, PCBP1, CCT3, PRDX3, CAMLG, CACNA1A, CHCHD2, FDFT1, SOD1, ECHS1, FABP7, NPM1, TMX4, GATD3,
DAZAP2, PDZD4, SNRPD3, FBXW11, LSM14A, SNRPE, HARS1, NUCB1, LMAN2, EGLN1, SELENOP, SRI, DDR1, ZC3H11A, SCG3, A0A5G2R9S5_PIG, VBP1, BPNT2, LOC100521680, SAR1B, ANXA6, PPA1, HSPA9, WDR55, MRPL54,
RPS9, PRDX1, HNRNPM, PPA2, FERMT2, PTPRS, PIGC, NDUFB7, CCPG1, PDCD4, FBXO31, OPTN, ENO2, ISCU, UBQLN1, TMED2, BTF3, PPP1R14B, CYB5A, EID1, ATP5ME, PSAT1, RPN1, GLTP, A0A286ZUD7_PIG,
STAU1, KCNA1, MAPRE3, RTRAF, DAAM2, FYN, KLHDC2, LIMCH1, AP2A2, DHX15, TAGLN3, RAB5A, HMGN3, A0A286ZMY0_PIG, ARL2, PHAX, TMEM151A, HIBADH, PURA, PLOD1, ARL1, PNN, TRNP1, CALCOCO2, QKI,
CDO1, SKA2, DDX3X, TMEM205, FKBP2, C6orf136, RGMA, RTF2, CLNS1A, HEPACAM, SERPING1, LHFPL6, CHD3, SMARCA5, NDUFV2, LOC100623742, PSMD4, MRPL20, LMNA, KPNB1, CDC42, MFF, LAPTM4B, PGK1, TMCC2,
MAX, MFGE8, NR2F6, STX7, PAIP1, PARK7, TBCB, CADM4, EPRS1, CEND1, PSMG4, RAB24, TALDO1, LYL1, F1S2I6_PIG, F1S4M2_PIG, PPP1R16B, MLEC, SNF8, EMC7, ARHGEF2, KIFBP, F1SB89_PIG, EIF3A, SRSF6,
RPL12, DKK3, KTN1, SSR4, RPL10L, SFRP2, STRADB, KCNIP1, TMEM9B, ACTR3, SEPTIN2, ALDH7A1, HSPA8, USP5, SLC44A2, TMEM132A, SERP1, LAMP2, EIF4A1, PCNP, SEC31A, HSPA5, GDI2, CLTB, PLS3,
ATP1A4, SEPTIN8, PTPRM, GJB1, PEF1, DDX17, WASHC5, LARP6, TMEM106B, C11orf68, DESI1, ATF6B, TM9SF2, GNPTG, HNRNPUL2, RPL13, PTS, COPS4, HTATSF1, TMEM47, SF3B2, RPS29, MDK, PLLP, TECR,
CDK5R2, SBDS, TCEAL8, GDF1, CRYAB, SEC61G, UBXN1, HNRNPR, S100A14, A0A287BMT3_PIG, COPE, RPLP1, BUD31, REEP5, RBM17, TOMM22, MLC1, HMOX2, RPS21, HTRA1, F1RXG7_PIG, C5H12orf57, EIF3G, PTP4A1, EFHD1,
TCEA1, EEF1D, SDCBP, PBX2, ALB, NCL, RPL30, RAN, UFC1, RBM5, LRRC4B, LOC100155572, ALDH3A2, CDC42SE2, PPFIA3, CWC15, TRIM8, SPTBN1, BIN1, RNF5, ITPR1, EIF4H, DNAJB4, TSPAN33, CDK5,
FGF1, CLDND1, CDC42EP4, TUBA1A, PAF1, EIF3J, RDH11, GAD1, COX7A2, PELI3, RAMP1, KAT2B, ADH5, RPL11, DDB1, GDI1, F1SLI2_PIG, CNP, PSD2, SELENON, S100A10, CNTF, NUDC, RHOA, WBP2,
HDGF, RBM42, ERP29, APLN, RPL29, BLOC1S1, MAP3K10, EMC2, BCAP31, LOC102162486, WDR83OS, NFE2L1, MANF, PITPNM1, UQCRQ, ENPP2, TTLL1, USF2, BUB3, HSF4, GNAI3, HMGCS1, C20orf27, KLC1, F1SQI2_PIG,
EMC3, PSMD13, RING1, CDK2AP1, TPRG1L, SLC27A1, CALU, MORN4, ARV1, NDUFA10, FADS2, MSL3, UBAP1, ZBED5, TRIM37, PSMC6, XPO1, IMP3, HNRNPH2, FUNDC2, LOC100624650, EVI2A, FAM162A, TMA7, CIB1,
CIRSR, HADHA, RPS15, RAB6A, MICOS10, SIRT2, RELL2, STX12, ATP6V0A1, COMT, PQBP1, RAB11B, ZCCHC17, SCD5, REX1BD, SYT11, RHOG, H2AZ1, TBC1D10B, MRPL24, ATG3, EIF5A, RSRC2, GRK2, PFDN1,
NARF, ENOPH1, B3GAT1, GNA11, DRAP1, RBMX, SKIC8, LOC100621389-2, EEF1B2, KIAA1191, EEF1G, PA2G4, CS, SMIM13, VPS72, DCTN5, CMPK1, GLUD1, CCNI2, GPRC5B, SNRNP70, SLC25A39, NCSTN, KIF5C, ACSL3,
PFN2, SEC61B, SUMO2, UBE2L3, TIMP2, CAPN1, MAOB, CTSV, VCAM1, TM9SF3, CYRIB, RAB7A, TMEM59, PSMA2, AZIN1, SYT5, JTB, PAIP2, ASPHD1, PSMB4, VAPB, BTBD2, CAPNS1, ENO1, PAM,
SCN3B, SSB, ALG13, HSD17B8, FKBP3, STUB1, CHD4, LPCAT4, PSMG3, CARD19, VWA1, HNRNPF, BCAS1, I3L9Z6_PIG, YWHAQ, PCMTD1, SEC11C, DIRAS1, RILPL1, EMC4, TMEM230, TRIM2, SDF4, G6PD, TAX1BP1,
ACHE, GNL3L, PRORP, CLPTM1, MCL1, A0A5G2QKY7_PIG, GALNT17, EPS15, FEZ1, SEPTIN7, MGLL, SETD3, PLBD2, SCARB2, PADI2, KHSRP, TMEM59L, ULK2, LOC100517166, HIF1A, NELFCD, DPY30, TST, HMGB1, TP53INP2,
UBXN6, DBI, LARGE1, TMSB10, GON7, PRKCSH, KRTCAP2, WSB2, REEP3, ATP1B3, TNK2, CLK1, RABEP1, THOC7, SELENOF, MED4, VPS28, PPP1R1B, GLUL, ZRANB2, DOCK9, ELOB, TFG, RABAC1, MAGT1,
BCL2L1, DEGS1, COX7A1, NSA2, GNA12, NDUFV3, JUNB, B3GAT3, NDUFAF3, PARP1, DDRGK1, BAZ1B, RPL36AL, MRPL14, LRIG1, RPP21, CORO2B, AGT, WTAP, PHGDH, GALNT13, CAT, ANAPC13, PIGP, REEP2,
CYSTM1, RNF128, DARS1, STARD3NL, LDHB-2, CETN2, MRPL28, A0A5G2QCF0_PIG, HP1BP3, ETFA, NETO2, RHOB, SARAF, RAD23A, OSBPL1A, LAPTM4A, NCOA4, PALM, PSMC5, GABRD, VPS52, ARPC1A, DNAJB1, NDUFA2, CLIC4,
HSPH1, NDUFA13, RPS3A, A0A5G2R996_PIG, MAP2K2, SSR2, C2H11orf58, ABLIM3, HSD17B10, PDCL, OTUB1, IGSF5, SPR, SSU72, NFIX, ARPC5, A0A5G2R9C4_PIG, GPR137, MAP2K7, ATP6V1F, TUBB, PAX6, PRPF19, PODXL2, TAF7,
VIM, PTN, CIPC, F1SMF9_PIG, CAMK2G, ERMN, F1SRB7_PIG, RALGDS, ATP5F1D, TMX2, RNF113A, CLDN11, USP33, PCBP4, BAG6, OAT, GNAI1, RPS19, CCDC47, HNRNPA3, PSMD14, RPL10A, NR2F1, MARCKS, POLR2E,
EIF2S2, LOC100624590, SLA-11, YIPF3, FDPS, PET100, CKAP5, SECISBP2L, PDHB, UBE2E2, LURAP1, LENG8, TRAPPC5, GPT2, CSNK1A1, HNRNPK, SCAMP1, FUNDC1, OMG, SF3B4, PISD, A0A286ZS34_PIG, RPL26, ITGAV, CYP51A1,
EIF4G2, MAPRE2, GET1, VPS51, EIF1AX, MAL, ELOF1, SDF2, PABPN1, PICALM, CD59, SEPTIN6, MAP7D1, PCBD1, TRAPPC4, SLC33A2, PPP2CA, FXYD7, SAR1A, RBM39, GPR37L1, SUMO3, ATP5F1E, G3BP2, UBXN4,
HNRNPA0, YPEL4, PITRM1, TYRO3, SZRD1, PFDN5, HSPA13, STMN1, MAOA, SYAP1, RPL27, FXR1, SLC3A2, HOMER3, MAST1, NDRG1, PPP5C, DNAJB2, DLG4, FAM32A, PRR13, NTRK2, ANXA5, TBC1D24, NDUFB1,
CA8, TRAPPC3, LOC100523526, MZT1, DPYSL2, NDUFS2, FXR2, BMPR1B, CNTFR, SART1, CCDC85B, KXD1, NFU1, GMFG, NAP1L1, MAPK8IP1, SRSF3, ITM2C, SSRP1, TKT, EIF1, HSD3B7, CSRP1, PSMC3, LIN7B
